decreased sternebra size
Mus musculus, Mouse Genome Informatics, Mammalian Phenotype annotations of single-gene genotypes

reduced average size of any of the segments of the primordial sternum of the embryo; these segments fuse to form the body of the adult vertebrate sternum

Identifier: MP:0012281
Synonyms: reduced sternebra size; small sternebra
Parent terms: is a abnormal sternebra size

Genes whose perturbation gives this phenotype (3):
- Hoxb (homeobox B cluster): Hoxb<tm1Brd>/Hoxb<tm1Brd> PMID:10885747
- En1 (engrailed 1): En1<em1Smun>/En1<em1Smun> PMID:33568816
- Bmpr1b (bone morphogenetic protein receptor, type 1B): Bmpr1b<tm1Kml>/Bmpr1b<tm1Kml> PMID:10631182
